microRNA set: ubiquitin-dependent protein catabolic process
Species: Mus musculus
Database: miEAA, miRPathDB GO Biological process mature

microRNAs (2):
- mmu-miR-1960
- mmu-miR-682
